protein-RNA covalent cross-linking repair
Rattus norvegicus, Gene Ontology annotations

A process that rescues stalled ribosomes by removing the covalent cross-link between RNA and a protein.

Identifier: GO:0160127
Parent terms: is a rescue of stalled cytosolic ribosome
Aspect: biological process
Evidence codes: IEA electronic annotation; ISO sequence orthology

Genes annotated directly (3):
- Gcn1 (GCN1 activator of EIF2AK4): involved in, IEA; ISO
- Rnf14 (ring finger protein 14): involved in, ISO
- Rnf25 (ring finger protein 25): involved in, ISO
